Gene set: PMC3898078-1471-2164-15-40-S1.pdf-59-NR2F1 NR2F1
Species: Homo sapiens
Database: Enrichr library Rummagene transcription factors
Study: PMC3898078
Set type: gene sets mined from supplementary tables of open-access papers
Resource: https://rummagene.com/

Genes (11):
- NR4A2 (nuclear receptor subfamily 4 group A member 2)
- NR5A1 (nuclear receptor subfamily 5 group A member 1)
- NT5E (5'-nucleotidase ecto)
- NTN4 (netrin 4)
- NTRK3 (neurotrophic receptor tyrosine kinase 3)
- NUAK1 (NUAK family kinase 1)
- NUSAP1 (nucleolar and spindle associated protein 1)
- NXPH2 (neurexophilin 2)
- OASL (2'-5'-oligoadenylate synthetase like)
- OCIAD2 (OCIA domain containing 2)
- ODF2L (outer dense fiber of sperm tails 2 like)
